GO term: platelet-derived growth factor receptor signaling pathway
Species: Xenopus tropicalis
Database: Gene Ontology annotations
Description: The series of molecular signals initiated by a ligand binding to a platelet-derived growth factor receptor on the surface of a target cell, and ending with the regulation of a downstream cellular process, e.g. transcription.
Identifier: GO:0048008
Synonyms: PDGF receptor signaling pathway; PDGF receptor signalling pathway; PDGFR signaling pathway
Parent terms: is a cell surface receptor protein tyrosine kinase signaling pathway
Child terms with annotated genes: platelet-derived growth factor receptor-beta signaling pathway (1)
Aspect: biological process
Evidence codes: IBA biological aspect of ancestor; IEA electronic annotation

Genes annotated directly (2):
- pdgfra (platelet derived growth factor receptor alpha): acts upstream of or within, IEA
- abl1 (ABL proto-oncogene 1, non-receptor tyrosine kinase): acts upstream of or within, IEA

Genes annotated directly: involved in, IBA (5):
- radx (RPA1 related single stranded DNA binding protein, X-linked)
- pdgfd (platelet derived growth factor D)
- pdgfa (platelet derived growth factor subunit A)
- pdgfb (platelet derived growth factor subunit B)
- plat (plasminogen activator, tissue)

Further genes annotated to more specific terms (1):
- lox (lysyl oxidase)
